Transcription factor: USF1 (upstream transcription factor 1) (part 1 of 4)
Species: Homo sapiens
Database: TFLink, small- and large-scale evidence

Targets (14505):
CRYL1, GIN1, PFKFB1, SLC41A2, SLC18A2, GRIA1, HNRNPUL2-BSCL2, TSC2, OSGIN2, PDHX, DXO, ACY3, WASHC3, ADAT2, DLGAP5, PGBD3, CLDN19, RAI14, LIMA1, CEMIP2, TTLL7, KMT5B, CCT3, ZNF710, UQCC4,
C14orf93, PRICKLE1, GPR180, IRF9, NUP133, HLA-DPB1, SNAP23, TCF4, CNST, COX17, HYAL2, CTNNBIP1, RFC2, C20orf141, DDR1, PPIL3, SETDB1, ART5, ZFPL1, FAM221A, FTH1, TMEM263, EML4, FAAP24, TMCO4,
HPS1, BAIAP3, MTHFR, SLC4A7, CKMT2, INKA2, TIMM10B, CDPF1, RNF5, EPDR1, MFN1, POMT2, RNGTT, LIG4, GRK3, KHSRP, TREX2, VRK3, CXCL12, SLC39A11, KRT10, NRXN2, ZMPSTE24, SPIN1, MCFD2,
RNF38, SRA1, CEP152, COL6A2, FOSL2, RPS27L, CCNY, CCDC184, SCNM1, NCS1, ZNF16, VPS33B, TAF12, CFAP210, ZDHHC16, NBPF1, CLVS1, PDE4C, LAPTM4B, FOXL2, KNDC1, AP1S3, GOLIM4, PRKAR1A, ACYP2,
ST6GAL1, CCDC85A, ZFR, GSTA4, HECTD4, BBS5, SYSRN, WNT9A, CTSS, NRTN, ANKRD12, UGCG, HS3ST3A1, EAF2, MT-CYB, GINS3, CPNE8, CTSV, ZNF737, DOP1A, CLDN14, LZTS3, KCNJ5, USP21, WDR27,
HCFC2, ZCCHC9, RPS14, RNASEH2A, ADAM19, FKBP2, MATN4, MLH1, IKBKB, ARPC1B, PARVG, SMPDL3A, SLC2A14, NDUFA12, ZNF93, MAP3K3, RASD1, SDE2, SLC7A11, TFEB, PDE1A, PSME2, ZNF492, SYNCRIP, FUS,
PPP1R14A, MALT1, MSTO1, NME1, IGDCC4, MTHFS, PRDM12, ZNF22, FAP, SLC22A11, ADGRE2, OXTR, NEK7, CEP57, LYSMD3, MARVELD1, UPK1B, TNFSF15, ETF1, SLC12A7, TM9SF1, GOT1, FGF8, LLPH, MTERF1,
TOP2B, ALAS1, AXDND1, POLR1E, SNTG2, MSX1, DBT, MCTP1, TUBA3D, FNDC4, MLLT6, TPRN, CBLL1, DDX59, STK32C, UAP1, RALA, ITM2C, UBE2L3, MYG1, ZNF23, SLC29A3, KLHL8, GPT2, STK17A,
RIOX2, CLEC4M, ISG20, ZBTB16, PMEL, RASGRP3, MYADM, ZBTB1, NF1, LARGE1, ATRNL1, IP6K2, L1CAM, TMEM265, EOGT, ZNF251, SLC44A1, TLN1, MAGIX, TTPAL, SPATA6, SLC6A3, SAYSD1, RALY, PLPPR2,
SRL, NEXMIF, MORN4, EYA3, PCSK9, BID, IL17RC, DTWD1, QTMAN, TRIM6-TRIM34, TMEM160, EPHB4, CTDSPL, AARSD1, ATP5PF, RSAD2, PCDHA12, PF4, MAP4K4, PTCD3, DENND2B, TSNAX-DISC1, FBXO28, MCRIP2, ZNF287,
HELT, ARID4A, PSMB2, TRPM4, ZNF614, CCDC63, CREBZF, MAP1S, HMGB2, SHC2, CHFR, PAFAH1B1, AREG, MXD3, INPP5D, ZNF776, CARD19, MANEA, LETMD1, DAPK2, CYTH1, GTF2F2, RPL14, LASP1NB, CRNKL1,
SLC71A3P, VPS52, RAB39B, FAM184A, ZBED5, LHFPL6, ATP23, SH2D3A, TMEM266, C11orf98, ITGAE, MRAP, ZNF511-PRAP1, ZNF418, NSA2, VAPB, ZNF502, BPNT1, TEX15, ZNF160, SUV39H2, ENG, GCK, RNF19A, LKAAEAR1,
CYSTM1, EML5, KCNRG, SPMIP2, IRAG1, AVPR2, EID3, PCDH12, TOPBP1, IGF1R, ZNF583, FZD1, LLGL1, CCDC25, RRAGB, MAP7, ABITRAM, ASB3, TMEM147, STARD9, DDX19B, CHURC1-FNTB, GPRIN3, TMED4, RPL27A,
TBL1X, IRF5, MPV17L2, ENTPD4, MAP2K6, SUPT3H, ERFE, NKPD1, RASGRP1, BLTP3B, SLC39A10, FHIP1B, FUT4, MISFA, ING3, CADM4, USP2, DHRS9, LRRC71, CEP68, HS6ST1, MOK, ASNSD1, ZNF239, RHNO1,
UQCC5, MSRB3, RAP2B, CMTM3, SYNC, SH2D1B, MAPK8IP3, SUCLA2, ZNF622, LGALS9, CSNK1G2, OOEP, UROC1, SLC60A1, HPS3, WDR75, FZD8, UQCC6, ST7, POMT1, ZNF182, STARD5, RELB, GYPE, RORB,
SLC35G6, GPR176, ZHX2, SEMA6A, EIF5A, SLC50A1, IGHV3-16, SNX6, GOLGA2, SMARCC1, ZNF625, RRP12, HOXA6, DUSP1, LINC03040, DYNC1I1, RNLS, ZNF793, RCOR1, SGIP1, HINT2, RANBP9, ARHGAP32, DNAJC3, INPP4A,
PCNT, TTLL6, BRD10, SESN3, CAPZA2, DNM1, RIN3, TOLLIP, MAP1LC3A, GLB1L2, GAMT, CYP2W1, RFTN1, CELF4, PNMA2, ITCH, TPT1, FBXW5, BLTP2, FEM1B, RASSF4, NBPF12, H1-4, TINCR, CD69,
ITIH4, NEFH, GALP, H2BC3, ARIH1, HOXA7, CD9, ZNF432, GCAT, KRABD3, U2AF2, H1-3, MTCL1, WDFY1, NKAIN4, JAZF1, L2HGDH, WDR53, CCT6A, GABARAP, POLR1F, B9D2, CAPZA1, PGLS, SLC68A1,
ABCC1, SLC4A11, CPLX3, IQCJ-SCHIP1, FEN1, CPNE2, MIR1915HG, EYA1, CCDC38, PNPO, ANAPC2, HOXC10, THEMIS2, SEMA3E, NOSIP, PA2G4, SLC25A25, ZNF79, PGBD1, RBM33, RTL8B, CUEDC1, IPO7, TOP3B, ZNF726,
LY9, CCDC157, MEAF6, CAP2, TMEM253, RGS6, ZNF823, ENOX2, SLC33A2, ZNF598, CRABP2, OSBPL3, MNX1, ANAPC10, P4HA3, TMEFF1, TRIM16, PDIA3, ABCC4, DIP2B, CD86, SAP30L, LMLN, SFXN1, LAX1,
CUL5, ACAA1, DHX9, CACNG7, TRIM47, RPL22L1, DUSP9, TMEM91, PDE12, BTBD3, PADI6, PHF19, SAMD5, GNMT, TESK2, TUNAR, NOL9, CUL2, MORC1, SMC1A, ECRG4, VPS28, FIP1L1, MAGOH, EDNRB,
TMEM44, SLC38A11, TDH, PINK1, HMOX1, ZBTB32, CYB561D2, CDK2AP1, MT-ATP6, RNASE7, LONP2, HLF, PHKB, ZNF282, ANKRD39, ZNF629, AMMECR1, LMF1, APOA5, GRHPR, TNFRSF11A, ZDHHC5, RHOB, CPNE7, NDP,
CYP4F11, PDE3A, HSPA5, ARL13B, PITPNM3, MAPDA, ENOX1, PPME1, TMEM52, RAB2B, KLHL7, TSLIG3C, DHX38, GABRD, EFCAB11, ERG28, PSAP, CERKL, ZNF512, TFE3, VXN, BDH1, MINDY1, ISOC1, PLEKHM1,
SPON1, AXL, FAM50A, NEK8, YBX1, TFCP2, OASL, ADNP2, PTPRJ, FRMD8, CTSB, BCORL1, NRIP1, POLG2, PPP2R5A, MYO15B, FEM1C, BLM, RBM27, RNF168, ZNF570, FMR1NB, SKIL, DLX2, DUSP7,
DCAF1, CDC25B, COG8, FKBP15, HES3, STARD8, HTRA1, ADCK2, TSACC, SOX10, SPARCL1, XKR6, SPEF1, MYOCD, BATF3, GYS1, S100A1, CMIP, FOXQ1, PCTP, SIRT2, TRIM62, LCN8, MFAP4, MESP1,
MRPS28, TIMP2, PPP1R3C, ZNF555, DMAP1, TFAP2A, SLC7A9, EIF2S2, NKX6-1, ZNF197, RAPGEF3, PARP10, MMP11, SRBD1, LY6G5C, KAT14, FAM199X, RPGRIP1L, PLVAP, TMCC3, RABGAP1L, EP400, TTC6, SPEF2, SARNP,
PIP4K2B, CKAP2, UGT3A2, SLC25A45, SLC16A10, DGKZ, NTRK1, TTI1, CYB561, NPAS3, GSDME, LARS2, TBC1D22A, SETX, ANKRD65, VASN, INTS9, HPDL, ZFP82, NOTCH2, APEX1, YKT6, MIPEP, PLOD3, TSPAN32,
ADAMTS14, APOL1, SHD, NUP85, TSPAN10, ACADM, XIAP, KIAA1614, EIF4A1, SCGB2B2, DEF8, MRPL22, UEVLD, INAFM1, SUCO, GRM5, LMNB1, CAMKV, TEDC2, NT5C1A, GTSE1, ZNF302, SUFU, NXN, PCDHGC3,
GDF9, RNF121, TCEAL8, PTBP2, RTN1, ALOX5, NCSTN, ASIC1, SARDH, SYT5, TEN1, CAPN2, HM13, C8orf74, HIP1, NRG2, TBX3, NR2E3, ERMN, TBX10, HAVCR2, ARIH2OS, ERFL, WDR13, ELL3,
PPP1R21, ZBED8L, TTC7B, UBL3, HACD2, UHRF2, NBEAL2, NAE1, KRTAP9-4, LINGO4, PSMD10, KIRREL3, ZNF684, PJA1, FLOT1, CPAMD8, ZNF497, AKR1B10, KCTD20, RFLNA, EMC10, FNBP4, BZW1, CCDC87, RRP1,
UNCX, IGFBP5, NDUFAF3, UBAC1, TMEM123, CHIC2, SPMIP8, EMSY, SLC61A1, LHFPL4, ZNF507, THSD7B, NFYC, RABEP2, PGLYRP4, MTHFSD, BLTP3A, THY1, TAB2, ABCB4, RABL2B, CAST, PRSS38, ASAP3, ST6GALNAC6,
NCAPH, CIRSR, UGDH, DAGLA, ORC3, IGSF9, PSMA7, KLHDC2, SLC9A8, CUX1, HLA-A, ZNF81, GANAB, TSC22D3, OTOP2, FASTKD2, FUT6, PPP2R2D, RAP1GAP, NME4, UBAC2, TMEM214, HERC4, JARID2, CCDC24,
TYW1, FBXO42, GUCY1A1, MPV17L, HSPA9, CDK5RAP2, MRPL58, GATAD2A, SYT17, THRB, S100A8, HOXD3, EMC3, YRDC, SMPD4, INAVA, ARHGEF3, C17orf67, PPP6C, ZNF503, CLEC2L, LATS1, NUCB2, FSTL4, RIDA,
HACL2, PWWP2A, BPI, CLK2, TIAL1, FOXP1, RPL10A, UBE3A, RSPH3, LTAP1, UNK, DNAAF1, PTBP3, DNAJC27, FBXO27, PRODH2, JMJD8, SLC26A1, NRXN3, DPP9, NPHP3, NECAP1, SP1, NDRG1, PTDSS2,
EXOC3L1, TEPSIN, SCG2, PRR12, MRPL24, MUTYH, KIAA0232, HSDL2, CNTRL, APOE, ANKDD1A, G6PD, CHRND, C2CD2L, CCDC88C, FOXF2, PYCR1, KLHDC8A, COPS3, BST1, PDE11A, FAM91A1, B4GALT7, CAPZB, RNF41,
TRAJ6, LMX1B, ZNF746, GNPAT, MT1X, SNRPN, PDCD1LG2, ABCC8, CEP43, ZNF700, SYDE2, PRUNE1, HIF1A, OSGEP, SPATS2L, KIAA1958, MIF4GD, CEP164, SCNN1B, EIPR1, PPP5D1P, MRPL37, TIMM44, CYP39A1, OTUD4,
RBM34, CLASRP, AK7, CD200, MMP25, TRPV3, RRP9, EHHADH, PPP2R1B, EIF4ENIF1, STIMATE-MUSTN1, CDKN2AIP, PALS2, GPA33, DNAJC11, WDCP, TRABD2A, GARRE1, NR2C2AP, HSD17B4, ZNF646, SLC25A51, BABAM2, SEMA3F, AGO2,
COPRS, ARK2C, TUBB2A, MTIF3, KITLG, ATP8A2, OLFM2, TRAJ7, AZIN2, CCDC71, ANKRD35, ACSS3, NUBP1, RCAN3, CMPK2, LYPLA2, TBP, MRPL2, CD109, SGO1, RIPOR2, NCK2, FCGRT, MYEOV, MITF,
CCNF, PDE10A, PPARGC1A, MYOM2, CENPA, C19orf81, HRH3, BDP1, DSEL, DNAH17, OLIG3, PSME4, TMUB1, LRRC1, MPZ, MED31, SMG5, MT3, PWWP2B, OLFML2A, CELSR1, PCSK4, TMEM158, ESRP1, C16orf46,
C9orf72, IKZF1, TEC, PDLIM7, DEPP1, DHDDS, ANKS6, GLIS2, DDX18, ZNF326, UTP14A, P3H1, RASGRF1, DDX55, SEC23IP, TMEM163, SNX8, NFE2L2, SEPTIN4, FAM174C, NCOA2, MYO1H, CEP290, HSPA4, MAP2K5,
COMMD2, FJX1, PRRT1, PRDX3, KIF18B, LRRC4C, RRM1, NDUFA6, S1PR4, PFKFB4, TEX29, GARIN5B, C2orf76, BRCA1, PLA2G15, SLC4A2, NID1, ZNF526, CXCR4, TMEM132B, CYP2R1, NUDT22, CFAP52, NANS, RGS2,
HDAC11, RNF146, PHLDA1, POLR3E, DMTF1, PEX26, DNAI3, SNX30, ADSS2, TLE3, KLF11, RAET1G, KRT39, KRTAP5-7, LSM1, GNB5, LRRC39, SMARCE1, CDH17, ZNF215, ZDHHC3, CPNE1, GRID2, ZCCHC14, AK3,
CPNE3, HMMR, GMPR, CPHXL, HDAC10, NPY5R, LPP, PHACTR3, INHA, CTH, CD37, CATSPERZ, LOC102723971, CEND1, VHL, PGLYRP2, CD2BP2, BCAS3, TUFT1, NELFB, ARMH3, SSX2IP, BTRC, GSTO2, KIF25,
MAP3K6, TSC22D4, NXPH1, ITPKB, C1GALT1, PRPF40A, LARP4B, SLC15A4, ADI1, ISM2, DNAAF3, F5, REV3L, DLK2, TTC21A, MMP24, ALS2, PLEKHD1, NKAPD1, MPZL2, SMURF1, RAD1, NR3C1, MTLN, PPP6R2,
LPIN1, UBE2V2, COMMD3, ZNF257, ESYT1, RHOBTB2, GH2, LPCAT1, YBX3, ZNF654, PNPT1, CALU, ZNF669, LGALSL, SESTD1, C1QL1, KIDINS220, IFT74, PHIP, FAM124A, NLGN1, GABBR1, CBX2, EIF2AK2, SOX9,
ZBTB3, RCBTB1, KLHL33, COMMD7, DGCR6L, CRAMP1, DCBLD1, KIAA1586, SYNE1, THAP1, SYTL3, LYST, COX10, CHST8, USB1, FBXO2, DGKK, SLC71A2, EDA2R, RAD21L1, ZBTB22, PLEKHM3, CCL16, VRTN, EGLN3,
CDCA3, ILF3, CGREF1, MCL1, ODF2L, VWA5A, CELF5, SLC25A40, TMEM45A, HMGA2, PEBP1, GPR17, COX6B2, AGO1, GUCY1A2, PFKM, MFHAS1, RPS21, PITX1, SFPQ, TMOD2, EFCAB8, ETS2, AKR1E2, KLF16,
NDUFB10, PRPF31, CCDC169, TMEM41A, OIP5, F3, KDELR1, TSTD1, IGSF3, TES, RBBP6, ATP1B1, TMEM258, PGAM5, SLC66A1, FXN, KMT2D, PARL, SCN4B, RAB23, CCDC81, SRGAP2C, DDX19A, ZKSCAN5, ICAM4,
TNFRSF4, RPL22, ZNF862, BIRC7, SIX6, FAM117A, YTHDF2, LMAN2, SCO1, GORASP2, KATNAL2, THEM4, ATOSB, MIB1, TMEM216, MED29, CFAP69, COL16A1, SRGN, FOXK1, LACTB2, TRGV9, RPA3, FOXC1, GTPBP4,
PRR15L, MFSD8, WDR76, BNIP1, COA6, ITGB3BP, ZZZ3, BSN, F8, MAML1, ZNF566, SFRP5, SLC1A3, SERINC1, SPP1, FASTKD5, KHDRBS3, NEK1, SPMIP4, SNX13, NRBF2, DNASE2, ZKSCAN1, FBXO36, BBS7,
PCP2, C2, ZFP36, CADM1, FMNL3, ADAT3, GTSF1, TP53, CCDC43, SIRPG, MOCS3, TSEN54, ORAI1, HNRNPH3, DMRT1, SAMD12, DCAF12, GATA5, DHX29, MTHFD1L, CARNMT1, EOLA1, RUSF1, EIF3A, THUMPD3,
NR2F2, CIDEB, SYNGR1, CENPQ, CXCL2, FEV, ZNF783, CFAP97, TANC1, CAPRIN2, VEGFA, APOBEC3A, C11orf52, UBXN10, COX15, CSHL1, EPM2A, KLC4, IQUB, F10, GLOD4, ZNF227, WDHD1, R3HDM4, KAT6A,
CTSC, HBD, ANKRD33, GAK, CTRB1, CAMK2N1, ZNF816, GIMAP4, KDM6B, NAA38, CILP, KLK13, ZSCAN29, ACOT8, RPF2, CTNNAL1, TOR1A, AHNAK2, ARL2, WASF2, TAF13, ENTPD8, UPK3B, CCT4, MBOAT7,
IQCJ, PCK2, GATB, SLC22A15, COXFA4, MSI2, DDX11, TRIM37, BEND6, MAP3K2, C2orf92, RPUSD1, WSB1, HEXIM1, TIGD7, YPEL1, MEIOB, PPP5C, APOC1, ERO1B, IL5, SMAD1, SLC25A37, MOB2, MGARP,
KLF1, MRM3, CREB3L4, CELF1, CCNYL1, PRPSAP1, PPP2R5D, AVP, HSD17B10, PDK2, PARPBP, SMAD7, GIMAP2, PSMC5, SRSF10, SLC17A7, LARGE2, CLCN3, CA14, GRIPAP1, MIR9-1HG, IBA57, AFMID, TMPO, IQCC,
PSMF1, NAPG, B4GAT1, NOP9, FZD9, WRAP53, LAYN, ZFP41, TAFAZZIN, TRMT10A, PLK3, MSH2, RNF169, MTERF4, SIK3, STOX2, TSLP, ZNF699, TESMIN, KIF19, MCF2L, RILP, FAM218A, IFNA8, PIGR,
NOP58, VTI1A, DUSP26, ZNF536, ZMYND11, CLPSL2, RNF215, PRPF19, PXK, ALG5, SND1, ARFGAP1, WFS1, INSL4, BCL6, KIF14, ARHGAP33, COL5A3, PLIN3, RPS26, CCDC22, TICAM1, TMCC1, CBFA2T2, HOXA1,
EPAS1, DNAH12, BAMBI, LINS1, C8orf76, WDR19, WBP2NL, PRICKLE3, TXNRD3, GON4L, AWAT2, SHISA3, EDEM1, SLC2A13, PTGFRN, SULT2A1, BMAL2, SF3B4, CACNA1C, NUP42, TLR5, NAPRT, CPNE4, NEB, PRRC1,
SUPT16H, C7orf25, SAP130, SERTAD1, HEY1, SNRPG, NCOA7, BSDC1, TCTN1, RDH10, P2RY1, WDR93, ZSCAN25, GNG5, ATP5MG, CENPL, BLOC1S5-TXNDC5, DEPDC1, GPAM, RPL8, TM9SF4, DYM, LSM3, RABEP1, ANO5,
SGCE, MKRN2, ACHE, FKBP14, AGTPBP1, RPL31, SH3KBP1, PLD1, IL23A, RAB40B, PAAT, COL18A1, ZNF496, MED14, IL18RAP, SRPRA, TUBA4B, BIVM, CRIP3, ZBTB6, MISO1, TBC1D23, CERS4, CADPS, ACE2,
WDR25, WDR43, OTULINL, RUBCNL, RNF144A, ZNF335, PNKP, GTPBP10, FBXO6, UTP15, TRIM67, C2orf69, HPS6, TDRD1, DPY30, LYPLA1, CD300LG, EFHD1, MRPS23, ANXA4, CAPG, DCLRE1C, ATRX, ZBTB2, LAG3,
PDF, NFYB, GLB1, ASTL, HSPA6, TET2, SF3B6, SNCA, PKIB, SEPTIN1, MAX, SLC8B1, FILIP1L, RDH5, HSPA14, DYNLT3, CTDP1, HNRNPUL2, FAM110B, WDR20, SLC9A6, HDGFL2, LST1, TPRG1, PCGF5,
MBTPS1, STAMBP, ZNF33A, CHST12, PFN2, GSR, PLXNA2, MYO18A, BMF, IMP4, RBM4, BLVRA, ZNF500, BABAM1, SLC39A2, XPO1, CLDN4, MNS1, LENG8, LTN1, MED7, S100A13, PATJ, TSPYL5, UQCRC1,
COLQ, TAF9B, ATG3, SLC25A6, CUTC, EIF3L, SGSH, CRIP1, C1orf216, ELOC, ZBTB9, EAPP, STXBP2, ZNF786, RPL37A, CTPS1, LEMD3, BIN2, CCNL1, HES7, RBM25, TFDP1, ZFYVE16, JMJD7, OTUD7B,
MAK16, ZNF835, PLA2G4F, PARP12, RAD21, FUT9, PSME3IP1, DHX33, CYBRD1, ZNF708, COG7, CCDC60, DLG5, CPLANE1, DNAJB13, CLDN15, ZNF550, RNF32, URGCP-MRPS24, ANKRD22, MT1H, AIPL1, KRTAP16-1, PHF14, PDAP1,
HOMER3, SMIM10L1, NHSL3, DDX47, SESN2, PRR15, ZSWIM8, PYCR2, FBXL13, PRKAA1, RUFY2, NOL11, POLE4, OTUD1, KDM5D, DAPK3, TFB2M, TEX22, TSR2, UQCRH, TTC19, FANCI, ELK3, EBPL, IQSEC1,
MGLL, GLMP, FLT4, CCDC62, LDB1, INSR, PALM2AKAP2, NDRG2, HYOU1, SLC25A26, CSH2, ZMAT3, ABAT, ANP32E, NBPF11, EPSTI1, DOP1B, GOT2, CINP, TESC, CRHR2, ZNF664, BMPR1A, JTB, RNFT1,
C9orf85, LRCH4, RBBP8NL, PSAPL1, GRAMD4, SP140, PPM1E, ZNF121, TOR1B, MARS1, TMEM101, MAP7D2, KCNE4, HS3ST1, FRY, MGAT1, DBH, ERF, TXNL4B, ARC, NIPAL2, MVB12B, COMTD1, CRB1, MT1A,
NEIL1, FTL, LSM11, UCP1, FAM219A, AFG1L, SOWAHC, TP53BP1, SUOX, LRRTM3, CHD8, TAOK1, TMT1A, LRRC27, ARL6IP1, RCCD1, SUPT20H, GALNT10, RTEL1-TNFRSF6B, RNF25, SLC47A2, MRPS5, FAM156A, NCKAP1, TMEM221,
WAPL, OSTC, UNC79, SLC39A5, TMEM102, ST6GALNAC2, FSTL3, RGS14, CLHC1, LIAS, ARHGDIB, ZNF202, SLC35A3, PIGK, MARS2, KRTAP5-5, PARD3B, PAGE4, PSIP1, PRXL2B, ZNF641, SPTB, HMGN5, STAG2, CD40LG,
SEC61G, SUCLG2, PNMA3, CACNA2D2, ZNF44, GPAT4, LMBRD2, FAM89B, TOGARAM1, EEF2, STX17, ANKRD17, PIP5K1A, TRBV20OR9-2, TNFSF10, H2BC17, KDM7A, MAGEA11, ORMDL2, ELAC1, CKS1B, DENND1C, CFAP161, NDUFB7, ASH1L,
WDR77, GRIN2C, EHBP1, SLC14A2, GRK5, TEX38, PLEKHA6, KYNU, CCNC, SMNDC1, RBPMS, ITPRIP, ZSWIM6, H2BC26, SAPCD1, DHX8, TRIR, SLC52A2, PON3, COLGALT1, GOPC, API5, NRCAM, STYX, TXNDC16,
IMMP2L, RABIF, KATNB1, H4C1, TMPRSS2, SAG, CKS2, GDE1, ATP6V1E2, ID1, ZNF740, E2F8, TMEM222, CMPK1, XPNPEP1, EHD1, ZNF577, SMUG1, KHDRBS2, CD8A, ARL4D, PRDM2, SGK3, PHF11, USP13,
ZBTB14, TRMT61A, EPN3, FAAP20, SEPHS1, GRM7, RUMY1, ADORA2A, HBB, ALDH16A1, MANBA, CHGA, UBE4B, MBIP, HPCAL1, ABHD12, APOO, SYTL1, GSTCD, ATF7IP, ADHFE1, IFIT3, MARCHF4, TBC1D1, SIAH2,
DUSP15, WDPCP, FARP1, FER, ZNF226, HCST, GNAT2, NUP98, ZFYVE27, PIP5KL1, KRTAP4-6, KLHDC9, RILPL2, SMPD2, TICAM2, GM2A, ATP8B3, METTL8, GCLC, RTN4RL1, ZC2HC1A, ZDBF2, ADPRS, MANBAL, TRBJ2-4,
SMCHD1, LMAN1, GSX2, CCND1, LIN7B, TRIM4, KIAA1328, CYP2S1, CEP85L, CSTF2, CTDSP1, CRLF1, HNRNPA2B1, PPM1K, TMEM198, GOLPH3, PHF8, SHROOM2, TRIP6, PTCD2, ERAL1, RECQL, CLTC, ZIK1, ARHGEF11,
CCDC57, EPHX1, FXYD1, NARS2, ZNF789, EFNA5, ACTL6A, MPHOSPH8, RIPOR1, OXNAD1, AQP8, REM1, TUSC1, CDC7, TPX2, G6PC2, METTL27, LRRC37A3, TWF1, NHLRC1, PARD6A, TRMT61B, ELP6, ABTB1, C1orf50,
GNA11, RAB1B, RSRP1, PTGES3, LRRC61, SNAPC4, GSN, AMN, USP25, GATD1, PTPRB, SERPINH1, GPR15LG, RBPJ, C8orf44, WNT3, IVNS1ABP, EIF2B5, BRMS1, NAA50, SCRT2, MOGAT3, PKD2L2, REXO2, RNF112,
DNTTIP2, TRIM25, CCNT2, SPINDOC, EGLN1, BEST3, ZNF385A, CYRIA, MRPS17, CYB561D1, MSANTD4, ZNF407, NFKBIA, B4GALNT3, SSBP2, CREBRF, TFB1M, FABP12, UBE2B, STARD13, HDAC6, PRKAR1B, SAA2, PAIP2, THOC5,
HOGA1, TRUB2, GBA1, LRRC15, ABCA9, NAA40, KCNJ13, TBC1D14, EFNB1, LIF, MIER2, RBBP7, RASAL3, KDM3A, TMEM127, KCNH2, FAM161B, FSD1, MICAL1, SIK2, HEATR6, PLPP5, GJA1, UBQLN1, NQO2,
MOSMO, SEMA6B, ZNF486, CNN1, TEX11, SLC22A16, TMX1, ACTR10, LRIG2, TUSC3, P2RY6, STX11, TMSB10, MAD2L1, MMAB, MED20, GCFC2, SELENOV, SHE, SSNA1, SAC3D1, ERN1, PUF60, NOL10, GOSR1,
ELP5, FBXL15, HES6, ZDHHC6, SBK2, LTBP2, FAM217B, DAG1, KCNC4, CCP110, TBL1Y, NDUFA7, SYCE3, IZUMO4, CERS1, NFU1, TMEM63C, GDF15, CNKSR3, MOV10L1, PC, COA8, IGSF9B, VANGL1, IRF2BPL,
PRSS35, FGF18, COL8A2, GTF3C6, PDP1, DNPH1, GPHN, LRATD2, COX7A2L, ATP7B, CA3, STK10, PRKAG2, CXCL3, AHR, HOXB9, MSANTD3, ABCB10, GPR150, ARPC3, SCN4A, KDM4A, OSBPL8, ERVK3-1, ZNF74,
ZBTB17, ZBTB20, CKLF, SPSB3, POU2AF1, CCDC51, CUEDC2, RPL36A-HNRNPH2, GPR37, CYP27C1, PRXL2C, PRCP, HPSE, ZFAND2B, DERL3, GLIS3, ZNF800, CD300C, PPOX, DNM1L, USP31, SYNGR3, GRXCR2, WARS2, KDM5A,
CRISP2, PLIN2, AKNAD1, KHK, RALGAPA2, TMED6, ZNF630, GNAS, YME1L1, SPDYA, RABGGTA, PBXIP1, RAD52, RRM2, HEATR4, EXOSC6, MT-ND3, CCDC7, NUDT5, GPATCH11, ZACN, VIL1, METAP1D, SMYD2, PRKACB,
MKKS, SLC35E2B, PARG, CNGA4, TLCD4-RWDD3, RSAD1, IFNLR1, KCNA7, PDXK, ZNF506, SLC38A6, TACC2, RNF39, WIPF2, NOL4, NEU3, ZNF561, RND3, SOWAHD, AKR1D1, IL1RAPL2, ALOX15, TWIST2, GALNT2, FH,
PTK7, TIGD3, CITED1, VPS33A, CSAG1, TTYH2, LOC102724560, CHST15, KCTD21, AP5S1, DENND2D, OSR2, HSPBAP1, SRRM2, RADX, RPUSD4, ZNF175, PI15, PBK, KIZ, LRRC42, HNRNPH2, UCHL5, IFNL1, FHIT,
THEM5, SLC49A4, OSTF1, XAB2, CFAP100, CSNK2A1, HNRNPM, CCM2, FOXD1, ZNF354A, WDR18, NCDN, ITGAX, GDPGP1, GTF2H4, PNMA5, PPP1R3D, ORAI3, CSPG5, MANEAL, CYP24A1, SNF8, SAP25, MRFAP1L1, JMJD1C,
ATP2B4, TRPV2, ZNF518B, TMEM275, TMIGD3, RCC1, CCND3, QPCTL, TSPAN4, CCDC32, PHF20L1, BAX, CKLF-CMTM1, NEMF, CD68, UBLCP1, KCNK2, HSP90B1, LDAF1, SUPT4H1, DRC11, KCNS1, GLUL, MAPK8, HIPK1,
SLC4A8, DOC2A, ACTR3, PTPN7, SUMF2, COQ9, ADAMTS6, ZNF404, SMAD3, RIOK2, DHRS3, ZCWPW1, DGUOK, PLAGL2, INSL6, RPL28, PSMB10, CEP162, ITPK1, SLC25A1, EPHB1, RUSC1, TSPAN15, KCNK16, APLP2,
DYSF, PHF3, TSC22D1, THOC2, CLPTM1L, ALDH1A3, CCDC18, ZNF606, SPATA2, DUSP22, MLF2, MAPKBP1, SLC25A46, MTG2, OST4, SOX6, GORASP1, FAM53C, LRP5L, SEC11A, DENND5A, HSP90AB1, ATP11B, SRRD, CAPN12,
RC3H2, CAPN10, PAM16, DMPK, TLX3, ACER1, FPGS, TBXA2R, BEGAIN, AASS, ELMO3, MLC1, WDR82, PTGER4, TRABD2B, MFF, CFAP53, CLBA1, FAM86B1, GPANK1, DEUP1, TCTN2, NMT1, SV2A, TRBV28,
MRPS21, MS4A13, PAQR4, ATP6V0A1, TRIM9, COL9A2, ABHD15, ADCY10, RADIL, STARD7, NRARP, MUC20, GOLGA6A, COX14, GCC2, SAA2-SAA4, FGFBP2, FBXO48, RBM28, ADAMTS9, TMC6, TFG, DIS3L2, RMI2, DRD2,
ZNF878, H2AX, VPS51, UBR2, LYPD1, SNRNP27, CPEB3, KIFBP, PCDH18, SEMA3D, SUGP1, ATAT1, APOA2, GALNT5, HOXD1, SLC6A4, REEP1, TRAPPC14, MT-ND4L, FAM111B, SYTL2, FAM120A, VGLL3, DCTN3, PKP2,
LSM8, WTAP, PRR5L, AZIN1, OTUD7A, ARHGAP30, RTL6, PRR14L, SIGIRR, GINS1, SMURF2, MRPL52, SPDEF, MIS12, RPL7, MFAP3, NDUFC1, ZBTB7C, PRMT2IP, EXTL3, RPL7L1, MATN1, MCAT, NGFR, NPAS1,
FAHD2A, PAPOLA, H2AC20, PSMA3, USP44, TRPV4, CASP4, HSD17B12, KPNA1, PLCE1, ZNF547, NDUFV3, STARD3NL, AHCY, MRAP2, C3orf85, TMX4, MYMK, SLC25A33, RXYLT1, CAT, SLC30A1, POLRMT, ARL6IP4, ZC3H7B,
MTR, CYP2D6, B3GNT4, NEUROG1, UBE2J1, FADD, ARFGEF3, MRPL11, STYXL1, SHOC1, SPPL2B, TMEM11, TARS3, CCDC3, LSM7, TMEM203, ATP5MJ, HOXB3, HRC, MRTFB, COX11, FHAD1, CNPY2, MIDN, RPL9,
SLC22A24, ITFG2, TMEM179B, C4orf51, MTSS1, HSPB6, MED26, MRPS10, TMEM140, BPIFB1, SERAC1, MBTPS2, AAAS, HNRNPK, RPAP1, EMC2, ZNF35, STK40, PISD, RAG1, ERVMER34-1, HIVEP3, DDX24, MRPL42, CSNK1G1,
LSS, MED8, OS9, TNK1, UBXN6, ZNF808, RSPO4, PDPR, UBE2E1, EXOC1, AIFM1, BRAP, NR1I2, LACC1, FBLN7, ARHGEF6, PARP2, ST7L, ZNF423, GBX2, SORBS1, ARHGEF37, GTF2H3, GABPB1, PPIL1,
FKBP1A, NKX3-2, TRHDE, MFSD2B, GPCPD1, PCDH1, C15orf62, CAMK1, DUSP13B, ZMYM2, MFSD6, PGS1, GPAA1, PSMB4, CBLN1, DORIP1, IGSF8, HLA-DPA1, LRR1, TBCE, WDR12, C19orf12, UQCC2, HOXB2, INO80B,
ANXA6, MGME1, POLD3, HEBP2, SLC39A3, AHCTF1, NGLY1, TIMCC, CRCP, KANTR, FGD3, SNORC, RTCB, POLR3H, PLAT, ZNF843, RNF111, BAD, DEXI, DNAH10, STUB1, SLC9A5, ASB13, PABPC1L, PCLO,
MRGPRE, SCLY, TCEAL6, PTPRK, PROX1, EFL1, RPLP1, RPS18, IFNG, NOMO1, ATAD3A, FICD, PMPCA, CCND2, GMPPA, AKAP13, PAOX, LDHD, FAM135A, CNTN5, TRAPPC2B, OBSCN-AS1, LRP4, TAF5, ITGA2B,
CHRAC1, ZNF615, ATP6V1B2, SLC25A12, CD19, JPT2, VPS54, RGMA, RBBP8, KICS2, CTBS, GSPT1, ZNF71, CABLES2, POU3F2, PRR34, PDCD5, SEPTIN9, MORN1, STK32B, TLX2, LYZL6, DDX41, VPS13C, FANCC,
LHX9, WWTR1, SRARP, TOX3, SCYGR2, CD24, DNAJC14, HDAC1, SBF1, NUTF2, POP7, RNF128, ZMYND10, ARHGAP42, COQ2, KCND1, DAD1, HSF2, CENPH, STEEP1, LRIF1, TDRD5, LSM5, AFF1, TNXB,
RITA1, LRRTM2, CALR3, SNX12, TRPV6, CFAP57, GNL3L, NTN3, VWA8, TRIB1, H2AZ2, C11orf96, PQBP1, CPSF1, TMEM218, MLXIP, RTL9, IFT70B, GMCL1, TVP23B, OPRK1, CPLX1, IMPG1, SPRYD4, YTHDC1,
CNPY4, DHCR24, PCYT1B, CT45A10, HSF4, ABHD8, CDK17, GCC1, EMC9, FDXR, TRAV8-2, TMEM94, PRMT2, POLE, GLUD1, HEPH, HFM1, IQCE, NDUFS8, RAB33A, LCMT1, C17orf107, ZDHHC11, UNC119, NONO,
PEX13, ZNF562, SENP5, KIF3B, LAIR1, RNF40, SCFD2, STX1A, BNC1, TNRC6C, KIAA0753, ITPR2, FLII, TCP11L2, IDH3G, CRK, TOX, PRICKLE4, WEE1, MAMDC4, SLC2A11, PLK1, PNPLA7, KCNS2, PNMT,
CDIP1, MAGEC1, UFM1, EEF1D, SLC35A2, DBNL, TBXAS1, CDKN3, KIF21A, NUBPL, CHD6, MMGT1, TATDN2, HMGXB4, NMRK1, PSTPIP2, SASH3, CRBN, VMP1, CRB2, ADAR, UBE2T, UGGT1, PROK2, POLR3D,
RNF214, FAM174B, HSPB9, COPS5, SELENOW, DLGAP4, RPS9, WDR5, GDPD3, PLEKHA3, IL20, PRCD, BACE1, STEAP1B, PCBP4, TMPRSS11F, TCAF2C, GALNT9, RNASE9, CSGALNACT1, EIF2A, PRKAR2A, DPY19L1, MC1R, GRIN2B,
KIF12, TUBA3E, KLHL4, PRDX2, ABHD16A, DIAPH2, CD40, H2BC21, HOXA2, PGP, HSPD1, ARAP1, PNP, EEA1, MDH2, MRPL14, ADCK1, TRBV13, VIPR2, FBXO34, METTL18, ZBTB25, SERPINE2, SLC30A3, RTEL1,
FAF2, C16orf54, HOXB8, FPR2, TRIP10, JADE1, PRP4K, PRR23A, TXLNG, ZMAT5, LRRC23, CETN3, ARL2-SNX15, TTC8, TIMM22, SPRYD3, VARS2, NUMBL, NUDT3, GAS7, TKFC, HK1, PKD1L2, ALB, EPB42,
CRY1, DAXX, TOE1, TANGO6, CORO7-PAM16, NOXO1, WDR48, AP5B1, AGXT, IPO8, TUBGCP2, UNC13B, RTN3, SLC13A3, GPR158, SMIM22, IFT81, SS18L2, LMTK2, PCDHA4, SPINK4, TRIM52, SUMO1, TSPAN7, SLC22A13,
NSUN4, ASCL5, PLEKHA1, MAGEH1, ZNF91, GSK3A, SRD5A3, FSIP2, RPL4, SIRAL1, AFF4, TRIM24, POLDIP3, CCDC144A, DHX35, FBXO16, ZNF697, DUSP6, RPP40, TBC1D5, DDX60L, NEURL1B, LAMB2, SEMA4A, SCAI,
CFAP276, CDC5L, RNF157, MAL2, EPHB3, AJUBA, CHMP4A, MAFG, EIF2S3, RPS15A, CHST13, ZNF639, CDK8, SMYD3, ADGRL1, CRHR1, METTL5, PLA2G2A, SLC3A2, ODAD1, TBX1, ORAI2, LAMB1, STEAP3, KIF1C,
MBD3, NAMPT, LASP1, HACE1, UGT1A1, MT1G, VAC14, POGZ, CNTFR, PPFIA4, TMEM50B, ZWINT, LIPT2, KLC1, TSEN15, NDUFV2, DALRD3, IER2, SHC4, TTC7A, P4HA1, ABCG4, PPAN, WSCD1, TUBE1,
MOSPD3, SIT1, POLR2F, KIAA0319L, MT-ND6, IQANK1, TMEM171, TRIM44, NDUFA2, BOLA1, SNRNP25, MED16, PTDSS1, LMOD1, KIAA0586, AHCYL2, BCDIN3D, EIF3I, ALK, TP53BP2, EVI5, HMGN2, CEACAM1, PGPEP1, GLIPR1L1,
HELQ, HOXA4, FSD2, RSRC2, COPZ2, ADGRA3, KHNYN, USP20, OCC1, SUSD4, ATF3, SIRT6, TRNT1, SCAMP1, FBXO24, SRSF9, ZNF517, C20orf96, NMT2, INSM2, ATXN3, CHSY1, C3orf80, ATP5F1B, FRAT2,
LYSMD4, UTP6, RTTN, MLH3, MAGED2, B2M, ATG101, ZFP69, IFNAR2, FFAR4, TAB3, LGALS4, CCDC85C, GPR146, RABEPK, MLYCD, PRKCE, FMO4, ZFP37, GP1BB, UQCRB, SLC12A4, NEURL2, NELFCD, DENND4C,
GPM6A, BCKDHB, STIM1, VAMP3, COPS2, DPCD, TOM1L2, ZFAT, MAPK10, MTPN, TTLL3, GPRIN1, NHLRC3, CERT1, SLC39A9, DIPK2A, RBM4B, MEX3B, PRAME, ST6GAL2, RNF11, BCKDHA, LEFTY2, POLN, PAAF1,
ALKBH7, PABPC1, HSPH1, REPIN1, MTAP, CBR1, FAM149B1, PTRH1, GNG2, ALG13, IGSF23, ZNF32, LIPT1, TUBB6, ARFIP1, ZNF668, SLC36A4, MARK4, TGM2, IL7R, ZNF19, RALB, TBC1D10A, TBX6, FRAS1,
FADS6, SERPINE1, CHMP4B, RPS2, DBI, IMMT, PRKCQ, MTRF1L, TPM2, SLC39A6, KLHL31, RABAC1, PAK1IP1, MMD, GINS2, ZNF644, ZNF362, SLC66A1LP, CDK16, WNT5A, SIPA1L3, ZIC1, PACSIN3, TMEM126B, MAFK,
NTHL1, SGF29, UBA1, UBTD2, SMIM24, DSE, IK, C5orf22, SLIRP, INTS12, GADD45B, DEMA1, COX18, ATP2C2, NEDD4L, TTYH1, BTF3, RPL36AL, NDUFB9, UBA6, LRRC49, SPATA33, ARX, ARAF, PDE9A,
SLC10A7, RAB3GAP1, GPRASP3, TUBB4B, ZNF677, SLC17A8, SEPTIN11, VPS29, LRRC75B, TNFSF13, PREB, AKR1A1, TSPAN19, PIWIL4, CD276, HAP1, FADS2, PRMT9, ADSL, LPAR2, ECPAS, HASPIN, SLC25A24, HYKK, ZNF678,
SFXN5, SLC5A6, PDHB, NFATC4, CD83, AP3M2, MYO7B, NDUFAF5, TNKS2, MISP3, RASSF2, RAD54L, CEACAM19, RCOR3, MAPK14, POLA2, HEXB, PPFIBP2, MAP2K2, C8G, LY6E, RPS12, CLEC2D, CEBPZOS, PNPLA2,
ZNF445, PDE8A, RIPPLY2, UPF3A, MXI1, HDAC7, ZDHHC2, TLE5, CSE1L, TBK1, ACVR1, RPL21, TRBJ2-3, UTP18, ACTG1, MATK, SEPTIN6, TEX50, TONSL, S100A11, C11orf68, DRAM1, SCCPDH, ALG9, ICAM2,
GOLT1A, DIRAS1, IL17B, USP40, RPL26L1, ZNF384, CNOT6, PTP4A2, TPRG1L, HSD17B14, SPAG7, PRKCA, ATP6V1C1, NRK, PMM1, TOP1, ISG15, PDGFB, MUC3A, RHOQ, TRDJ4, MACIR, GMEB2, C1QTNF2, TPMT,
P3H2, ASNS, NECTIN1, FLT3, HPF1, WDR7, KLHL32, WFDC2, DHPS, TPGS1, PCMT1, GALNT4, RNASET2, ANKFY1, LRFN5, COXFA4L2, HSD17B1, SLC39A14, RBM41, GIPR, ZNF92, PRDM11, SCG3, G0S2, ARMCX6,
SCNN1G, CLYBL, ZNF584, NCR3, PRR29, EBF2, SOS1, HSPA1A, TTC4, POM121L2, IMPA1, TMEM8B, FASTKD1, AKT1, PRDX4, GTF2H2C, TRIM11, PAN2, CFAP97D1, PANX2, CLEC18C, IFT54, OFD1, FTO, NSG1,
PTPRR, WNK3, AURKAIP1, NAP1L4, ICA1, TMEM205, WNT2B, JAGN1, PPP1CC, RNF44, GPN3, GOLGA8A, FAM78A, CHI3L1, LAMB3, NAA30, FLOT2, LRRC4, COL2A1, SGMS1, CDC42, OTP, GFOD1, TGOLN2, ARV1,
HOXB7, CDKL1, NIPAL1, WARS1, ADGRB1, NRF1, NAV2, SLC4A9, RCC1L, PYROXD2, HCCS, CDAN1, CPXM1, UFL1, MAGEF1, ATP6V1D, KIAA0825, ATP6V1G1, EML6, SMIM2, GFER, DGKG, FOXN3, SCRN1, PRDM14,
GIT1, MMP26, MIB2, CACNA1H, ORC5, SLFN12, APOBEC3G, SORCS2, RPL37, MTM1, LPGAT1, UNC5D, NOAZFP, UQCRQ, MEIS3, CEP55, ZSCAN22, DIO1, ZNF223, CHM, POLR2I, HMSD, BACE2, ANLN, FOXO3,
POLR2L, MGP, DCAF5, DNLZ, PPP2CA, OCA2, CBL, GAB2, EGR1, MYO1C, ZNF460, RASSF9, ABHD5, CSGALNACT2, TSHZ3, AQP1, FAM124B, FBLN2, PCP4, ZNF189, ARMC2, SELENOS, PPP3R1, PRRG4, HDHD2,
PPP4R2, ZNF181, E2F6, MTCH2, SPECC1, HRH1, FYRD1, EIF2B2, PLP2, ATP6AP1, TRIM8, RALBP1, SYCN, FXYD7, C20orf202, PARP14, DPH5, COQ8B, SLC38A7, RAP1GDS1, ADPRHL1, SERPINB8, KLHL24, FAM13B, GLS,
THUMPD1, DAP3, ACOT7, PEX5, CHP2, PIM2, A2ML1, ATR, CHKA, POLR2G, YWHAE, PPP3CC, ZNHIT6, NDUFB11, PITX2, ARHGAP11A, ITGB6, KIF5B, RNF220, SAGE1, SLC9B1, IPMK, FOSB, SVBP, GSTK1,
TGM1, CENPP, HEYL, LYRM4, KIFC1, NKIRAS1, SP6, ACADL, STT3B, MSH6, LRP10, SNRPF, DMGDH, ZNF225, DUSP18, DAAM1, NICOL1, TCERG1, ATRIP, CIDEC, MUC6, ARPP19, ART1, ANAPC5, CFAP221,
KATNA1, MORN2, ZFAND1, HMX1, SNX1, SRPRB, BRMS1L, LSM14A, DIRAS2, BORCS8, ATP5MF, PHF23, HSPE1-MOB4, KCNJ4, PTGER2, LMO4, NUP62, TRIP11, SP4, AKR1B1, DNAAF6, MAFA, TRIL, DLD, RPL18,
IRAK2, MRPL35, PLAG1, CAPNS1, CDK5, HPS4, STAT3, BLTP1, IL3, ABRAXAS1, VSIG10L, ZNRF3, BOLL, IGSF22, CLK1, CADPS2, CCN5, PSMG1, GDPD1, SPPL3, STK24, RAB21, HPD, FCHSD1, DDX49,
H2AC14, NEUROD4, TCTA, DTNB, NELFE, GOLGA4, DIMT1, RANBP2, MRPL32, SNX17, RHOT1, LIMK1, PLPP1, KANSL3, GRM1, NKAIN1, ZNF138, CD1D, ATXN7, TACC1, RGL2, PLOD1, ACOX3, PELI2, C8orf48,
SH3BP2, SIAH3, KCTD16, SRSF11, ZNF267, THSD1, ACSF3, HAAO, GNPTAB, CELSR2, WDR3, COQ6, RAB9A, BUB1, DEPDC5, SERTAD3, CPS1, ABCC5, RPS3, GBX1, SOCS3, RRAGA, ZNF165, GDF6, ADGRD1,
SMIM5, NAA35, AVPI1, BAZ1B, CKAP5, RGS10, AKAP6, UROS, SMIM30, IFFO2, UBE2J2, TUBB3, TNRC18, CCDC88B, PRKCB, C3orf38, STARD3, PHTF2, CHP1, SHOC2, INVS, NCK1, RIT1, ZNF106, ADCY1,
CHIC1, ZNF836, PTGES, CD28, FOXC2, PCGF1, TRAPPC2L, MYL11, IRX1, SLC39A8, SSH2, SPECC1L, CLDN23, CEP44, STAT5A, NUAK2, ZNF334, ADK, QRICH1, PTCHD3, PGC, XRCC5, NOL7, GRB7, SLC11A2,
TYMP, DQX1, ANO3, PPP2R5C, DCUN1D4, ARID4B, CDADC1, DDX28, ZNF385B, THSD7A, CC2D2B, PODNL1, MTTP, CNTNAP5, TCFL5, NIBAN2, SORT1, TMEM186, TCF7L2, ELANE, IL12RB1, KRTAP9-3, AGXT2, TOMM34, IFI27L2,
MTFR2, TXNL1, OGDHL, FABP6, CHID1, ZP1, IFITM2, KAT7, GRIN3B, ZNF266, ACER3, SLC25A11, ZNF682, WBP1L, KIF21B, PPP1R10, SLC46A3, STAC2, TMEM54, VAV2, HSPG2, CAMK2N2, NIM1K, GLYCTK, HLTF,
CENPB, TRPC4, SPAG9, USP51, ZFYVE26, HOXC6, FDFT1, AGAP2, PSMB8, CAND2, ACTRT3, SMARCA2, NDUFC2-KCTD14, SRRM1, CCR1, VCAN, SOST, SMARCA1, MAP7D3, B4GALT3, RD3, TAF2, ARFGAP2, WFIKKN1, MEA1,
CAMK1D, HPX, CDH23, TIMM17B, B3GALT6, CABYR, TSPYL4, ABTB3, RABL3, RAB3IL1, DNAJC30, BAHCC1, WNK1, SEC24A, CDH3, SYF2, NUDT12, BBOF1, PLA2G4B, ADGRB3, ZFAND2A, NFKBIE, ETV2, HECW2, CAMTA2
